Organism: Mus musculus
Source: miEAA, GO Annotations indirect mature

microRNAs (11):
- mmu-miR-129-5p
- mmu-miR-136-5p
- mmu-miR-23a-3p
- mmu-miR-297a-5p
- mmu-miR-297b-5p
- mmu-miR-297c-5p
- mmu-miR-29b-3p
- mmu-miR-669h-3p
- mmu-miR-669k-3p
- mmu-miR-675-3p
- mmu-miR-873a-5p

microRNA set: negative regulation of CD40 signaling pathway (GO:2000349)
